Organism: Mus musculus
Source: TFLink, small- and large-scale evidence (part 1 of 4)

Targets (12958):
Tnfrsf18, Rars1, Sgcg, Morc2a, Rgs20, Ikbkg, Runx3, Smlr1, Hps3, Pja1, Fbxl21, Alg12, Ncf4, Dchs1, Nol4, Kif1a, 1700010I14Rik, Blmh, Fam151b, Cdc42bpa, Cblc, Lrrc10b, Pea15a, Orai2, Ube2u,
Lbhd1, Acp1, Ddx1, Galt, Zfp644, Eif2b5, Armc9, Dnajc15, Ank3, Bdkrb2, Pbk, Trim30b, Tbc1d22b, Igf2bp2, Ssr4, Gdf9, 9230106D20Rik, Trmt112, Hsf2bp, Dnajc11, Actc1, Saxo1, Slc37a4, Gltd3, Dusp3,
Zzef1, Gna14, C8g, Sdhb, Nt5c, Trbj1-7, Slc10a4-ps, Ddx27, Hdgfl1, Dnal4, Bod1l, Cryba4, Tub, Vps35, Aqr, Neurl1b, Shc1, Snrk, Cib1, Tulp1, Endou, Sertad2, Mov10l1, Fmnl2, Celf1,
Strn, Vegfa, Iqce, Arhgef12, Tmem222, Ldb2, Celf4, Acbd6, Mtg2, Trdmt1, Nle1, Hes7, Cst12, Prickle3, Med19, Dnajb14, Ms4a15, Gpr87, Rsad2, Nphp1, Dll3, Dhx57, Smarcc2, Krtap11-1, Magohb,
Irag1, Tubb2a, Psapl1, Trem1, Mark4, Tra2b, Ebf1, Polr3k, Setd1a, Foxp2, Apobec1, Rpl11, Mettl23, Zfas1, Zfyve9, Zfp703, Trp53tg5, Thop1, Trappc13, Kcnq1, Flywch1, S100a4, Fip1l1, Acot11, Prickle1,
Sema7a, Mocs3, Whamm, Ssr3, Dcc, Rpp14, Atp2c2, Esrra, Rad1, Oxsm, Pradc1, Sphkap, Ggnbp1, Syne3, Cfb, Dnajc14, Hmga1, Mospd1, Slx1b, Washc2, Palld, Nxph2, Pop4, Amer2, Lpin3,
Ankrd12, Enpp6, Fcgbp, Helz, Tgds, Vpreb1a, Rex1bd, Ascl5, Slc9a5, Mdh2, Mrpl52, Lrrc8c, Macir, Catsper4, Rbfa, Guk1, Ssbp2, Senp1, Pinx1, Rpain, Tex264, Ccdc51, Nsmce2, Tpcn1, Smpdl3a,
Mvk, Pygm, Lpp, Nanog, Msl2, Tsku, Nudt16, Rsph3a, Dock1, Polr3d, Bmp4, Ube2k, Cst8, Cmklr2, Sox13, Tcea2, Morn1, Slc25a4, Actb, Zfp839, Lrguk, Zbed6, Pex11g, S1pr2, Kif24,
Rpl38, Atp5if1, Gzmm, Spns2, Slc66a3, Crygf, Rplp2, Tbxas1, Fbxl16, Chka, Rrm1, Kcnk12, Stx4a, Ttll1, Trafd1, Fbxw5, Mrgprb3, Cutc, Trmt2b, Gimap7, Pgp, Sub1, Slc61a1, Med15, Bcap29,
Ndufb8, Polr1a, Rbbp8nl, Brinp1, Mnx1, Dis3, Nrn1l, Mettl17, Paqr5, Fam3a, Srxn1, Ppp1r3e, Lrp2, Chd7, Selp, Slc19a1, Mtss2, Syt15, Gsg1, Btbd17, Dlx2, Abcc3, Tmem45a, Osbpl6, Josd2,
Mink1, Pgpep1, Rab11fip2, Nhp2, Pisd, Zfp292, Zfp12, Pde5a, Nmrk2, Star, Erlin2, Eif3k, Rph3a, Stk17b, Nos2, Bub1, Ncstn, Zfp442, Ndufaf3, Ergic3, Atp2a2, Tsfm, Arid4a, Pappa2, Cbx1,
Cenps, Slc44a5, Bin2, Kcnj11, Cdc50b, Hoxc4, H2-Aa, Slc7a10, Sult1a1, Ces2h, Mroh2b, Atp5pb, Aadat, Lrrc42, Rpusd1, Aktip, Insm1, Irx6, Wdr24, Slc9a8, Slfn1, Fanca, Ugt2b36, Atpsckmt, Lrfn1,
Pde4c, Neil3, Ski, Retreg1, Fam20b, Cnnm4, Ap2a2, Krtap12-20, Zfp142, Csgalnact1, Chd9, Trip13, Wdr3, Ndufa12, Thnsl1, Psors1c2, 9430097D07Rik, Zfp691, Lama4, Ramp1, Hspbap1, L3mbtl4, Sdf2, Hhip, Slc30a2,
Nhej1, Abhd15, Chst12, Ap1g2, Dnah14, Drc1, Sec16b, St6galnac3, Msrb3, Ehmt1, Ankrd63, Coro2b, Afdn, Gatb, Elfn1, Pard3b, Apol8, Triap1, Klrg2, Coa8, Pnpla7, Ccdc88c, Prima1, Glb1l2, Bicdl2,
Traf4, Zfp784, Tbccd1, Gm4553, Npr1, Ep300, Plcb2, Tmtc3, Zmym4, A430033K04Rik, Cep20, Mettl22, Tmem107, Ceacam10, Sostdc1, Hook1, Commd3, Sh3glb2, Gm5414, Dapk1, Pnpla2, Cmtm8, Erich1, Rnaseh2a, Ppp2r2a,
Ssh2, Bpifb2, Ap1g1, Mybbp1a, Septin4, Smc5, Pde8b, Ndufv3, Cdc5l, Ulbp3, Trim66, Xpa, Golga7b, 1700025C18Rik, Rap1gds1, Ca13, Kpna7, Dnajc19, Cpeb3, Poglut1, Rcan1, Tshz3, Stard5, Rpl9, Trp53,
Ndufa7, Pin4, Rhebl1, Sntb2, Sdc3, Gm15294, Trim29, Prdm10, Svbp, Nrn1, Wdr37, Myl3, Mmp9, Commd5, Hoxb9, Tex26, Maob, Scrn1, Calb1, Ttyh2, Mrps18b, Dpep2, Ccl22, Zfp60, Atp6v1g1,
Saxo6, Zdhhc23, Spon2, Hccs, Psmb2, Slc20a1, Chn2, Yipf6, Rspo3, Sec62, Igsf8, Nckap5l, Slc23a2, Taf1a, Pgam2, Slc31a1, Wdr13, Usp10, Gmeb2, Sctr, Irgm2, Ctnnal1, Rtraf, Scx, Zfp287,
Kcnh5, Gabpb1, Tfb2m, Cisd2, Magi1, Aanat, Gm44503, Specc1l, Ywhae, Gpr4, Ctsc, Pla2g6, Grb10, Myh10, Stum, Klhdc9, Bckdha, Gtf2e1, Podxl2, Tango2, Sfi1, Kctd15, Dtwd1, Sim2, Depdc7,
Akt1s1, Ift80, Gm28539, Prss33, Dnase1l1, Cpa5, Fam110d, Ahctf1, Zdhhc5, Ube2b, Ost4, Traf5, Tec, Gpatch4, Mmaa, Khsrp, Cdhr2, Dhrs11, Apol7a, Mtmr14, Tmem170, Spire1, Ncr1, Metap1, Zfp974,
Capn1, Hyal1, Parpbp, Nme9, Mybpc2, Abcg5, Mapk7, Vezf1, Cdc42ep5, Mia2, Entrep1, Stk31, Ccdc60, Apex2, Ciao3, Nelfe, Vrtn, Nags, Arsj, Lsm6, Ldlrad3, H60c, Ufsp1, Sit1, Abr,
Vegfb, Zfp414, Erc1, Ska3, Ngef, Casp8, Pakap, Zfp281, Mknk2, Mllt6, Ldha, Rsrc2, Plekhd1, Taok3, Utp23, Clec16a, Ggps1, Fam222b, Pacs2, Pcf11, Tmem270, Slc14a2, Tnfrsf11a, Ctdspl2, Jmjd1c,
Sec11a, Sdcbp, Gdf15, Prr23a1, Eln, Tinagl1, Ccnd2, Vsir, Tmem200c, Csnk1a1, Dtx4, Jakmip2, Plk2, Zfp109, Ccdc174, Hmgn3, Srek1ip1, Tktl2, Agpat3, Ints12, Gm10720, Slc66a2, Chrm3, Lamtor2, Gatad2a,
Slc45a2, Fermt3, Ttpal, Atp5pd, Leg1, Abi3, Snrnp25, Cacng2, Kcnk10, Wfdc11, Dnah7c, Acr, Ctdspl, Tsen15, Clec1b, C4bp, Exoc4, Slc7a8, Ankzf1, Mrpl12, Hoxd10, Nipal1, Il20, Nip7, B4galt5,
Tmod3, Crabp1, Herc3, Cited4, Ndufs3, Nudt4, Pramel23, Fahd2a, Cpm, Tzmp1, Psme3ip1, Il16, Rnf222, Bcl3, Mt4, Tnfrsf13c, Gabarapl2, Il18r1, Pigu, Mpst, Col2a1, D430041D05Rik, Or2a5, H1f1, Fgf6,
Dynlt3, Bcr, Lrrc8a, Unkl, Nars2, Ss18, Cyp2ab1, Cldn16, Ntf3, Dglucy, Tigd5, Syp, Flnc, Dapp1, Fxr2, Arxes1, Tmem91, Rp1l1, Slc16a14, Oat, Rhoj, Adora2b, Adgrf1, Galnt6, Lzic,
Esco1, Iqgap3, Dnajc16, Dhtkd1, Angel2, Pou2f1, Med12, Plin1, Zbtb7b, Rnf187, Hapln2, Rtn4ip1, Scand1, Grik5, Large1, Coro7, Eefsec, Primpol, Rbm8a, Gm42791, Iffo2, Zfp959, Trim16, Zswim5, Sltm,
Sap25, Pkia, Draxin, Zfp1007, Vps33b, Gm867, Dync2i1, Bcl10, Mapk11, Pus7l, Tescl, Chl1, Mdfic, Rpp30, Gabpb2, Hs6st3, Clvs2, Rpl39, Simc1, Kcnj8, Spg11, Wwox, Albfm1, Sycp2l, Msh3,
Kctd14, Bcl2l2, Ocel1, Gng5, Zbtb2, Pomk, Mtfr1l, Sult2a7, H2-Ab1, Mroh7, Cenpf, Tbc1d9, Sp6, Cpne1, Ncam1, Dclre1a, Tmem52, Rdx, Rrm2, Zwilch, Camk1g, Mrpl48, Rps25, Abcc10, Gpx3,
Gm20721, Adat2, Ppp1r12b, Dhx16, Pign, P2ry1, Rhpn2, Slc25a10, Id4, Otud4, Cryzl1, Nsun6, Mex3c, Kctd13, Cpa2, H2-D1, Fxyd4, Cplane2, Ctf2, Ppif, Slc6a20a, Foxo3, Lrrc9, Vps37c, Spred2,
Osgin2, Hmx3, Vcan, Itch, Fam187b, Gpr37, Vps4a, Trp53i11, Actl6b, Gcnt2, Lats2, Plac8, Izumo4, Wdsub1, Serinc5, Synpr, Neil2, Shisal2b, Tmed10, Kifbp, Slc46a3, Vcpip1, Fbh1, Kcnj2, H2bc1,
Nsmf, Selenow, Nme6, Zzz3, Dmtn, Gucy1a1, Tbc1d32, Rab20, Rnf168, Epx, Gm11168, Xiap, Fcnb, Prl3c1, Rorb, Hpx, Tead2, C1qtnf6, Crocc, Clk3, Bnip5, Atp10d, Chd6, Pwwp2b, Swi5,
Smap1, St18, Zfp438, Orm3, Kdm1b, Tmem129, Stmn2, Cplx1, P3h1, Slc39a3, Nudcd1, Atraid, Atp11a, Zfp114, Exph5, Nucleolin, Tacr1, Oxgr1, Ift52, Dscc1, Tcp11l2, Ino80b, Hif1a, Fyn, Dhx15,
Mat2a, Serinc4, Avpr1a, Commd2, Kbtbd12, Mpp4, Cntd1, Prss55, Etf1, Slc5a4a, Mtch1, Iqck, Itm2a, Dgcr6, Far2, Ndufa5, Crip3, Aplp2, Mall, Mfsd2b, Dock8, Zfp282, Kif9, Crls1, Htr7,
Tmem9, Cep76, Srsf5, Icam2, Pcdhac1, Gpi1, Papolg, Gm12185, Ptprr, D330020A13Rik, Mfap4, Siral2, Lpcat3, 4930404H24Rik, Tenm4, Ndufs8, Zfp113, Ripor3, Sfmbt2, Tef, Arv1, Cngb1, Ppfibp1, Psmd8, Calhm1,
Btg1c, Ddr1, Ak2, Gpr165, Zeb1, Mgat1, Snrpd2, Celf6, Usp34, Cd46, Polr3c, Tbck, Arpc5l, Fbxl2, Lrp1, Rtkn, Zfp950, Gas2, Gm10762, Susd1, Rcsd1, Dbx1, G3bp1, Tomm22, Ckb,
Ift172, Lemd1, Zcchc4, Upp1, Dvl2, Fndc8, Brap, Bcar3, Rpusd4, Agbl2, Serf2, Clpb, Cnih3, Ccdc39, Tmem63b, Abhd14a, Wnt8a, Habp2, Sfpq, Atp1a4, Lin52, Flcn, Hoxb7, Znhit6, Mslnl,
M1ap, Spata6, Bbs9, Brwd3, Caap1, Fhip1b, Prr18, Llgl2, Capn10, Tcf3, Nfya, Bambi, Pkig, Maff, Senp8, Uhmk1, Snrpn, B430203G13Rik, Oxr1, Atf7ip, Npffr2, Zfp647, Kctd18, Map2k6, Elobl,
Kcnc1, Tbl1x, Cep295, Tpm3, Eef1akmt1, Entpd3, Lsm5, Aatf, Kcnh2, Cdan1, Pdcd1, Rtel1, Wfdc15a, Sdhd, Ms4a19, Wnt3a, Zfp276, Ppfia3, Kcnn2, Mbd5, Elovl6, Eef1a1, Abcc8, Barhl2, Mri1,
Sox9, Gm43738, Smyd5, Epha10, Mrgprd, Ankhd1, Sil1, Brms1, Tuba1a, Ccr8, Rchy1, Mrpl37, Acat1, Zfp607a, Adprh, Lamtor5, Eml1, Rpgrip1l, Amotl1, Cul4a, Arhgef4, Apela, Sgcd, Smad2, Mettl25b,
Stard3, Ogfod3, Card14, Tbcel, Slc1a3, Nog, Fam217b, Hdac1, Frmd4a, Ppp1r1b, Pbx2, Krtcap2, Tpd52l2, Nprl3, Cpsf3, Cldn11, Cend1, Lrrc28, Amhr2, Gsto2, Tubd1, Ankrd34c, Tex30, Rictor, Sco1,
Ccdc47, Tm4sf5, Zfp1006, Rgs10, Ddx50, Pald1, Ccdc117, Fez1, Hpcal4, Abca3, Map7d1, Lrr1, Pla2g3, Emx1, Nxt2, Pop5, Pi4k2a, Klf15, Ifngr2, Klhdc4, Tmc8, Gramd4, Ap5z1, Pfn1, Nnmt,
Gmds, Wdr76, A130057D12Rik, Tbc1d25, Phf3, Tbcc, Mkrn2, Vma12, Xpc, Zfp516, Mcm3, Irf3, Cd44, Man2b2, Zfp618, Pld4, Sh3tc1, Rpp38, Cyp2s1, Zmym1, Dedd2, Strip2, Pros1, Sec22a, Noxa1,
Fam133b, Ifrd2, Spmip7, Eid2, Imp4, Ipo4, Jak3, Krtap12-22, Cnksr1, Tbx4, Gm42878, Ruvbl1, Rgl2, Fbxw9, Hmgb1, Olfm1, Cdca7, Erbb4, Gm20683, Rpl13a, Wbp4, Pde4d, Trim11, Med13l, Tbc1d4,
Zyg11b, Fpgt, Lsm14b, Ngb, Chd5, Pdgfc, Tpst1, Nus1, Vstm2a, Glipr1l2, Ins2, Xylb, Cldn34c1, Tln2, Cbr2, Zfp804a, Idh3g, Sh2d6, Borcs6, Mef2b, Hykk, E2f7, Ca2, Apoa5, Hoxa11,
Gfra2, Tmem120a, Ndufb7, Panx3, Hoxa4, Zdhhc3, Gga3, Slc46a2, Spata20, Zfp11, Fblim1, Cldn2, Dph6, Lman1, Rasl11b, Hand2, Gramd1b, Col5a1, Atxn7l3b, Ift20, Pdp1, Rpl22l1, Ralgps2, Tsks, Sbsn,
Itln1, Gdpd2, Ptpn21, Haus5, Vav1, Npdc1, Kpnb1, Ntng1, Rwdd1, F12, Prc1, Lmbr1l, Cmpk2, AI854703, Fkbp4, Fam161b, Slc38a6, Elavl3, Rpl7, Ccr10, Map4k4, Rnf125, Serpina3n, Nde1, Zscan20,
Ankrd45, Kdm5a, Pglyrp2, Hnf1b, Las1l, Cox20, Ptprh, Hoxd8, Atp5mc2, Nfkbil1, Tap1, Cacng1, Lrrc66, Kmo, Ube2s, Ackr5, Klhl18, Id2, Slfn3, Rrp36, Borcs8, Spaca3, Lemd3, Uqcrq, B3gnt2,
Trp53bp2, Ctsl, Kcnk13, Syne2, Zbed3, Nrbp1, Prkar1a, Ptpdc1, Hemk1, Slc16a5, Gm815, Rbm6, Ctnnb1, Cntn4, Tut1, Zfp398, Fam53a, Sgms1, Fbxo34, Ct45a, Fbxl4, Osbpl3, Dip2a, Tomm7, Cntrl,
Jarid2, Lypla2, Pold4, Itgam, Ifitm3, Ism2, Rgs9, Fem1b, Dusp18, Taf1d, Rbsn, Uqcc2, Rbm28, Suds3, Pgpep1l, Rflnb, Gucy2c, Spata17, Atosa, Slc6a16, Ppip5k1, Stab1, Lama3, C1qtnf12, Sertad3,
Opn4, Dsg3, Sir2l1, Gnao1, Msx3, Aplp1, Stpg2, Dcdc2a, Copb1, Slc37a3, Mcm10, Rbm44, Scml4, Glipr1, Klf3, Wfdc21, Cd3e, Rps17, Carinh, Atp6v1c2, Tsg101, Bcas1, Fam78a, Stk24, Mettl21a,
Cuedc2, Prcp, H1f4, Rnf113a2, Galnt7, Wbp2, Sult2b1, Sirt4, Zfhx2, Siah1a, Hoxb5, Cnpy1, Grip2, Ncmap, Erich4, Spmap2l, Tlr1, Hint3, Wsb2, Stk36, Ash2l, Reep6, Mylpf, Cilk1, Pde4b,
Slc25a27, Rfxank, Prcd, Edn2, Nob1, Fbxo9, Sppl3, Lat2, Emc7, Phyhipl, Ppp2r2b, Cbln2, Fam162a, S100a11, Miga2, Gcn1, Ncapg, Poglut2, Etfdh, Mdp1, Mtcp1, Sptbn1, Dusp19, Tspear, Htr4,
Ginm1, Slc39a14, Hormad2, Mmp11, Lingo1, Phlpp2, Ndufa10, Zfp119a, Ccne2, Mettl4, Fam111a, Cyp26b1, Slc9d1, Tanc1, Enox1, Mcf2, Pcdhga1, Vgf, Zfp189, Abhd16a, Slbp, Spata6l, Cd164, Resp18, Elovl1,
Chd3, Lfng, Crebrf, Spp1, Cbl, Alox12e, Ptpn7, Wasl, Ears2, Mpp7, Kars1, Steap3, Mvb12b, Odf4, Zfp956, Trpm8, Kat5, Cnpy3, Acad10, Aph1a, Pfkl, Ikzf4, Pbp2, Prickle4, Mzf1,
Garnl3, Sdhaf2, Pkp3, Ing3, Egf, Reep5, Lrp5, Ddx17, Shisa5, H1f6, C1galt1c1, Ube2l3, Zim1, Lrrc36, Matk, Atp4a, Gm9936, Kctd2, Eif4a1, Zeb2, Chtop, Trappc2b, Akr1b8, Atp6v0e2, Rhoq,
Snrpb2, Filip1l, Itm2b, Wdr90, Thbd, Ralgds, Ulk1, Rpl3l, Srrd, Cldn9, Apbb1, Neu2, Zfp346, Abca8a, Mrpl21, Fgd1, Otud5, Etv3, Lrrc17, Timp1, Ccl4, Tdp1, Grin2d, Ttc39a, Srsf12,
Galnt2, Syt17, Stc2, Cd80, Rhcg, Upk1a, BC025920, Srebf1, Coro1c, Aldh3a1, Mrpl46, Arg1, Cebpzos, Clns1a, Nanp, Fam168a, Strc, Fry, Ift74, Phf2, Enpp5, Yipf3, Rad50, Ccdc182, Brd1,
Cbfa2t3, Pou6f1, Vwa8, Adamts3, Selenof, Ninj1, Erc2, Ube2c, Rft1, Shd, Miox, Smtnl1, Arhgap45, Rnf122, Colgalt1, Aida, Dab1, Unc119, Spryd3, Ppp4r2, Zfp407, St3gal1, Nfic, Ccdc59, Fgf22,
Pkd1l1, Bccip, Rxrb, Cdc26, Shank1, Ms4a4d, Tbx18, Zfp946, Trappc10, Dnah17, Fntb, Cbfb, Nmur2, Pik3r3, Cacna1i, Trib1, Zcchc17, Rims2, Shc3, Ces1d, Blzf1, Rassf8, Unc80, Kbtbd2, Hs3st1,
Noct, Mroh2a, Ap5m1, Cpt2, Rec114, Styx, Rcn2, Vbp1, Pomp, Map2k3, Syngr1, Atp5mk, Mt3, Nlk, Mrpl3, Tiparp, Zer1, Gm10959, Clspn, H2ac7, Clec18a, Arpc1b, Rbm19, Slfn9, Tmem229b,
Sema3a, Ndufv1, Erg, Kdelr1, Dgkd, Gpn1, Vps33a, Hk1, Pcdhga4, Capza1, Dock9, Slc4a1, Traf3ip2, Akap5, 4930522L14Rik, Ythdf3, Ccn3, Snx10, En2, Adgrf2, Ccdc12, Gstt1, Rbm12b1, Anapc7, H2bc9,
Apc, Trim59, Galr2, Zfp663, Cep112, Tmem238l, Mis18bp1, Gsdma3, Aloxe3, Rab15, Ccdc200, Vav2, Ier5, Xpo5, Rnf13, Lrch1, Atl1, Dok2, Mchr1, Mapre2, Nfatc4, Zfp940, Itpr2, Eif1a, Col10a1,
Rnf220, Atp13a2, Zfp821, Hrct1, Traj27, Opalin, Lonrf2, Rexo2, Gpaa1, Adgra3, Gm10190, Nsun4, Gpc6, Hpgd, Src, Tcf19, Scrn2, Eps15, Gapdh, Synj2, Htr5a, Coa3, Txnl4a, Blcap, Rbm18,
Hacl2, Bst1, Maml3, 4930519G04Rik, Iqcm, Ppp1r27, Tjp2, Mtcl2, Acox3, Paics, Garin3, Wdr27, Npas2, Tdrd5, Sh2b1, Mamstr, Pcna, Gimap1, Zfp932, Kbtbd6, Grb2, Scgn, Gm1043, Dipk1b, Khdrbs2,
Kifc3, Ccdc163, Fuca1, Cyb561d1, Kras, Aifm3, Elk4, Glis3, Prickle2, Helz2, Cd300a, Timm22, Krt80, Gabarap, Pabpc4l, Hmgb2, Atp6ap2, Dtwd2, Pus7, Psmd12, Slc25a1, Sugct, Wwtr1, Tmem208, Ank2,
Cachd1, Zfyve19, Pla1a, Nemp1, Septin8, Tle1, Grp, Ddx19a, Ecsit, Rpl35, Itga4, Ptpn18, AU040320, Rdh14, Nfkbiz, Gm10797, Gsk3a, Bdh2, Ghrh, Pdyn, Ddb1, Zfp106, Gdap2, Bri3, Slc38a7,
Scn4b, Septin7, Rps14, Acer2, Pnrc2, Zscan22, Bmp8b, Zfp94, Pknox1, Phc3, Mdfic2, Ampd2, Fam135a, H2-T10, Patl1, Gnas, Tpr, Smim41, Rpl7l1, Rapgefl1, Mucl3, Raver1, Clcnkb, Ceacam19, C3,
Pacsin2, Dennd2b, Cfap206, Trim65, Alox12b, Cc2d1b, Myo5c, Snrpd3, Prkci, Nrarp, Rab13, Begain, Calcr, Tet2, Nr2c2, Hmgcs1, Fam228a, Pnkd, Ceacam1, Opn3, Trex1, Gjc2, Osmr, Lrrk2, Nras,
Zfp512b, Mbtps2, Fbxw7, Mxd4, Glt28d2, Mtnap1, Acsl4, Cypt4, Zbtb4, Ppme1, Rngtt, Lima1, Itgad, Il1rl2, Lypd3, Eif3m, B630019K06Rik, Dgki, Dimt1, Rasa2, Prmt3, Jmjd7, Reps1, Ssr2, Gng7,
Snx15, Hba-x, Prkcq, Kdm5b, Pcdh12, Bmp10, Clic3, Sgsm2, Nol10, Gabarapl1, 4930558K02Rik, Acad11, Synrg, Prom1, Tspyl2, Angpt4, Snrnp27, Limd2, Eri2, Med28, Hdgfl3, Rab34, Dync1i1, Kcnma1, Hscb,
Myo16, Btbd6, Cdca5, B4galnt3, Mocs2, Slain2, Nrf1, Abcf1, Mapk14, Chic2, Zfp395, Gm20517, Tut4, Prkacb, Farsa, Notch4, Diaph2, Mpc1, Rai14, Pml, Klrb1a, Ncaph2, Scart1, Zbtb34, Igfbpl1,
Pimreg, Cimap1c, Tesk1, Astl, Dnmbp, Lypd4, Aldh1a2, Uckl1, Tmem132a, Myg1, Esam, Prss23, Mul1, Pias3, Vps54, Rnf138, Ucp2, Phf24, Rnf4, Ehmt2, Gm43552, Fgf12, Chd2, Gm20696, Klhl26,
Mbtd1, Lyve1, Gm28036, Myo10, Myo1a, Nosip, Cytl1, 6430548M08Rik, Zfp958, Ahi1, Rpn2, Cited1, Ergic1, Mdh1, Fam13a, Tmem256, Osbpl1a, Ppil2, Stx12, Cabp1, Amz1, Tfrc, Slc49a4, Cracr2a, Ereg,
Stau1, S100a10, Btnl6, Il21r, Ccna1, Rin1, Cmc4, Gm5134, Snx32, Rabepk, Fem1c, Akap10, Upk3a, Tpt1, Atp6v0c, Stam2, Clec3a, Tox3, Mterf3, Get1, Inf2, Gpr35, Il17rc, Nt5el, Egln1,
Anapc1, Gm26897, L3mbtl2, Slc17a5, Pkd1, Mast2, Or4d2, Obsl1, Tmem50a, Slc29a4, Thoc3, Ahcyl2, Wapl, Mis18a, Cramp1, Ap3b2, Bsn, Zfp112, Sox14, Tm4sf1, Gstm7, Mrrf, Rpl21, Lama2, Crip2,
Slc15a1, Mfsd11, Rcan2, Rfxap, Trmt9b, Polh, Mertk, Rgs6, Esrrb, D130043K22Rik, Stx11, Il12b, Trir, Rnf20, Naip6, Bap1, Atp2b3, Casp7, Stab2, Nkx2-1, Rps27, Ppp3ca, Or52m1, Bicdl1, Plekhg1,
Nup35, Atp9a, Tspan17, Cacna2d4, Tatdn1, Foxm1, Gm10198, Nek7, Ppp1r36dn, Zfp62, Dctn3, Lgi2, Batf2, Cypt12, Lcn10, Slc7a15, Trabd2b, Faxc, Rab7, Ccdc32, Asphd1, Clcn5, Prrg3, Atg12, Zscan30,
Idh2, Mtrex, Dyrk1a, Scgb1c1, Fam227b, Vars2, Pkp4, Sqor, Mag, Gm28374, Sft2d1, Limk2, Spatc1l, Plekho2, Ppfibp2, Nop16, Tbx2, H1f9, Iscu, Senp7, Inppl1, Arhgap18, Creld1, Yars1, Col4a1,
Faf1, Adgra1, Ripor2, Pwp2, Smox, Nudt14, Chuk, Itgbl1, Mapk8ip2, Slc25a11, Slc12a7, Cwc15, Ezh1, Flnb, Nfix, Slc35a2, Qtman, Tex13b, Bin3, Mcur1, Eif6, Dgke, Rxfp2, Zfp696, Hdhd5,
Cpn1, Clcc1, Ramacl, Banf2, Prss52, Exog, Doc2b, Hpdl, Nrxn1, Trak2, Srprb, Ttll9, Nrbp2, Rpl39l, Mplkip, Lcn6, Pdgfrb, Barx1, Abca16, Ccdc150, Col6a3, Zfp418, Rgs5, Kcna4, Wdr35,
Rrp7a, Mterf2, Dhx58, Lzts2, Pdlim5, Ccdc157, Gramd1c, Lpar5, Rabggta, Acsf3, Mlxipl, Vwa7, Ewsr1, Gm11037, Gtse1, Zfp219, Gnl2, Ccbe1, Ehhadh, Dcakd, Ffar2, Tsen54, Pdcl2, Tm2d1, Gpc3,
Smco2, Lgals9, Akt3, Fbxo2, Tnnt1, Rab27b, Oser1, Cpsf4l, Cdkal1, Vldlr, Kif20a, Washc3, Ffar1, Rnf170, Ap4m1, Pdlim1, Trim24, Chmp6, H2az1, Rims3, Tmem205, Slc60a2c, Ttc39d, Chrnb1, Immt,
Hus1, Wnt5a, Slc46a1, Wdr33, Scn2a, Mex3d, Tm9sf5, Dnajc6, Sh3kbp1, Wnt11, Tmem14a, Arpc3, Tat, Rab11a, Nicol1, Epb41l2, Phxr2, Noc3l, Nusap1, Khdc4, Supt5, Nfkbid, Zfp128, Oit3, Lmntd1,
Ccdc28a, Klf14, Cinp, Son, Dlat, Ggt5, Elf1, Mansc1, Rhbdd3, Fgf2, Cish, Zfp146, Cirbp, Pik3c3, Tceanc2, Spice1, Ubn1, En1, Ankrd54, Dolk, Zcchc12, Gja8, Kcnj12, Hmgn2, Shank3,
Nudt8, Nsun5, Herpud2, Rbl2, Cd274, Psmc3ip, Col16a1, Cers3, Ap3b1, Rundc3a, Adamts18, Tmem247, Notum, Hars1, Neu4, Defb39, Rd3, Ift54, Acbd7, Bhmt2, Rad9b, Psme2, Slc44a4, Asb18, Fmr1nb,
Upk1b, Mrps7, 4930535I16Rik, Dlg4, Ptpa, Klhl14, Bmper, Tceal3, Rabif, Ccl2, Epn2, Tgm5, Napa, Nsd2, Slc23a1, Nradd, Iftap, Ndufb3, Usp8, Gmip, Ncbp1, Trpv1, Hdgf, Rcc2, Cxcl11,
Arl5c, Cdc27, Klhl31, Hsd17b8, Ehd2, Ech1, Zc3hav1l, Pced1b, Tpm2, Clpp, Mixl1, Fance, Asxl1, Klk8, Pdcl3, Ttc34, Pik3ap1, Zfp937, Gpatch2, Gap43, Phox2b, Neurog1, Cyb561a3, Boc, Srrm3,
Robo3, Gm10654, Golm2, Arx, Perp, Kdelr2, Tbrg4, Ly6g5c, Uba5, A2m, Mfap2, Ccdc134, Or8k32, Stmnd1, Uggt2, Snapin, Ift25, Asb3, Sapcd2, Micos10, Spidr, Atp6v1b2, Ube2g2, Sobp, Ptpn14,
Vwa3a, Pmvk, Col4a3, Coq4, Pgbd1, Zbtb26, Spock3, Npc1l1, Tex52, Ggt6, Lag3, Rad54l, Foxf1, Gtsf1, Gm5142, Vps29, Mafb, Plod3, Eif4e3, Niban1, Rufy4, H3c2, Slurp1, Fbn1, Uchl4,
Cerkl, Tm9sf4, Nim1k, Tcaf1, Mas1, Dctpp1, 2900026A02Rik, Arhgef26, Cspg4b, Wdr83, Sema4g, Tcirg1, Nxpe4, Dhx36, Nprl2, Slc16a12, Sass6, Ptgis, Kcnq5, Magee2, Phf19, Pcmt1, Ddx51, Cd40, Bhmt,
Dennd3, Alg8, Cnr2, Atp5f1d, Cul3, Gata3un, Hrc, Sord, Armcx1, 1700064H15Rik, Bacc1, Depdc1b, Timp3, B230217C12Rik, Disp2, Clec4a3, Gadd45g, Dhx29, Pjvk, Acp3, Cdk14, Nutf2, Orc3, Cep19, Slc4a8,
Rit1, Slc25a24, Wdr7, 3110070M22Rik, Hectd4, Cdyl2, Gnmt, Cd2ap, Zfp26, Fgf23, Mageb3, Polr3gl, Adamts5, Prr15l, Pigyl, Ptdss1, Ubl4a, Tmem106b, AW551984, Mtcl1, Eif2a, Krit1, Hoxd13, Bak1, Tmem101,
Med6, Dmbx1, Thoc7, Utp18, Smc2, Drd4, Fam169b, Mfn2, Phf20, Bivm, Slc17a6, Fbxw11, Ksr1, Chrd, Sulf1, Fam98a, Emg1, Efnb2, Gpsm1, Elf2, Gm28047, Slc41a3, Ahrr, Scn10a, Smarca1,
Gatd1, Ifnar2, Mgst1, Dmgdh, Mast4, Zfp326, Rab19, Fyb1, Sde2, Mob3a, Selenop, Prr33, Als2cl, Mgll, Zbtb18, Phf8, Tpsb2, Atxn2, Fhod1, Zfp628, Stpg4, Rasal2, Tcl1, Brpf1, Sdk1,
Thyn1, Rnh1, Smurf2, Rpl28, Esrp2, Zfp963, Rad23a, Rapgef4, Mei1, Eif3a, Plagl1, Adgrb2, Cacng3, Gm12258, Drg2, Prkd3, Me2, Sumf1, Hic1, Ctdsp2, Rabep1, Adamts9, Zfp800, Qtrt2, Rbm15,
Cimap1d, Esr1, Ak6, Cck, B3gnt3, Rad52, Dmrtb1, Dzank1, Zc3h18, Nsd3, Fut2b, Dtx3, Pde6b, Mrps2, Cyp21a1, Mitf, Ly6e, Slc13a2, Pgap4, Stard6, Kdm6a, Egfl7, Ints5, Gpr146, Abtb1,
Pms1, Mkks, Klhl2, Parg, Kat2b, Padi4, Soat2, Socs5, Gnai2, Polr2h, Cryzl2, H2-T3, Puf60, Srpk2, Gpd1, Wdr81, Baiap3, Kiss1, Evc2, Acsl6, Cyb5r4, Zfp260, Slc29a1, Anapc11, Hlcs,
Elovl2, Gm1587, Nt5dc3, Htr1b, Clic5, Zfp941, Fbxo7, Bnipl, Mzb1, Flvcr1, Scart2, Slc44a1, 5530401A14Rik, Tfcp2l1, Fhip2b, Fdxr, Urb1, Rnf146, Pwwp2a, Thumpd2, Grk1, Rnf185, Atp6v1c1, Pirt, Rab3gap1,
Rps8, BC051142, Eif4g1, Slc39a13, Ngp, Casc3, Aph1b, Slc35a4, Dpy19l4, Abcd2, Zfp341, Otulin, Axin1, Abca7, Ino80, Enho, Vwa2, Hsd17b10, Hectd1, Gpatch3, Sirt2, Ints9, Ptpru, Bmpr1b, Mical2,
1600014C23Rik, Zfp750, Malsu1, AI182371, Rpl18, Prok2, Tiam2, Med10, Utp11, Eif3e, Ccdc33, Wwc1, Zbtb6, Me3, Cnga2, Arsg, Coil, Prdm16, Rnf216, Coa5, Zfp120, Limk1, Ndufb6, Btnl2, Pafah2,
Nsf, Serpine2, Wscd1, Bphl, Trnt1, Mms19, Fzd8, Cenpc1, Cpne9, Plxnc1, Csmd3, BC048507, 4933427D06Rik, Pianp, Fam131a, Pcsk1n, Ndufaf7, Spcs2, Il20ra, Pick1, Vwde, Ubxn6, Acaa1a, Rundc1, Osr2,
D430019H16Rik, Dnali1, Optn, Rpgr, Epb41l4b, Il2ra, Necab3, Rpap2, Frmd4b, Tfpi2, Ces3b, Ppt2, Brme1, Amfr, Mapda, Adgrf3, Ttll8, Cav2, Rrs1, Tafa4, Bbs2, Gm28038, Tgm2, Ubap1, Impa1,
Prr12, Afmid, Slc38a2, Jun, Eloc, Ipo13, Metap2, Mprip, Prdm13, Ppp1r35, Trip6, Inpp5d, Adm2, Crhr1, Edc3, Mettl18, H2bc22, Capn11, C2cd4d, Drc11, Apip, Odad2, Bop1, Apoa1, Zfp568,
Rpl41, Usp28, Rmi1, Inpp5j, Mlxip, Zc3h15, Cbx4, Srpk3, Birc5, Cdc37l1, Slc35e2, Hist1h2ap, Atp6v1a, Gnb3, Notch3, Abcb4, Zfand2a, Ncoa1, Cic, Khdrbs3, Mdfi, Pde7b, Dipk2a, Cyp2r1, Rras,
Rwdd3, Fra10ac1, Sytl4, Mgrn1, Itprid2, Adk, Oog4, Dbi, Serpini1, Tubgcp6, Speg, Fcho2, Hes6, Thap2, Mier1, Angel1, Anapc10, Ntmt1, Samd15, Pld2, Gpr88, Mier3, Cd6, Chst14, Abcc12,
Rfx6, Slc38a3, Pggt1b, Cdipt, P3h3, Slc12a6, Slc43a1, Cryba1, Tsc22d4, Dhdh, Myh9, Smg9, Sar1b, Arpc5, Zfp612, Elof1, Bud23, Hoxc12, Ccdc185, Macroh2a1, Tspan5, Fhdc1, Hoxb2, Rnf32, Usb1,
Vars1, Npepps, Fam221a, Plscr3, Rab2b, Ttc36, Bgn, Foxo6, Fah, Calcrl, Aurka, Il1r1, Gemin7, Napg, Klk5, Tube1, Ssna1, Sipa1l1, Eci2, L1td1, Diaph3, Slc7a3, Col26a1, Zscan2, Vsx1,
Hnrnpa2b1, Slc35d2, Gjb4, Nr2c1, Myh11, Nfam1, Jmjd8, Ptpn4, Ell, Rab3c, Tmem163, Nsun3, Cdk13, Krt5, Gabrr2, Rbak, Rspo2, Mkln1, Ctnna2, Fgfr2, Gm20532, 4833439L19Rik, Slc9a9, Alad, Kcnn4,
Wrap53, Camk2b, Zfp68, Stx1b, Qrfpr, Gabrp, Lsm10, Erp44, Tmem14c, Vps35l, Pcbp2, Zcchc10, Ehd1, Knl1, Wdtc1, Cldn4, Fhl2, Ttll6, Tppp, Tmem216, Cdo1, Marchf5, Ywhab, Slc38a10, Anxa2,
Lztr1, Sprn, Depdc5, Cox17, H2ac25, Tlx2, N4bp3, Rab22a, Syn1, Ankrd29, Foxj2, Cela3a, Scn3b, Ppp2cb, Tpcn2, Gpr17, Ccin, Pcsk1, Alg13, Slc10a6, Zcchc18, Chchd1, Ncan, Tbc1d8, Tkfc,
Dync2li1, Lclat1, Decr1, Ccl24, Rgs14, Map2k1, Hpn, Pnpt1, Nek8, Rnf43, Pla2g15, Tnfaip3, Rskr, Fgf20, Dna2, Rarres2, Plekho1, Cryge, Prag1, Or1ab2, Sec31a, Neu3, Ift88, Piwil2, Phip,
Zfp30, Itih3, Maip1, Cklf, Dlg3, Rhobtb1, Nln, Rcn3, Slc23a4, Sys1, Nup155, Lamb1, C5ar1, Pde1b, Clk4, Elmo2, Cmip, Tubb5, Gm20509, Zfp990, Slc2a9, Ephx3, Wdr12, Ssh1, Fn1,
Rnasek, Anln, Lsm4, Ankrd48, Ercc1, Vdr, Dpy19l3, Arhgef3, Sptssb, Ap5s1, Tspan2, Atg3, Gtf3c2, Hsd11b1, Tspan3, Mal2, Efcab7, Hsd17b12, Sfmbt1, Chkb, 1810010H24Rik, Rfx8, Snx13, Bbip1, Irx2,
Tspan6, Derl3, Irf2bpl, Ikbip, Npat, Zfp235, Rnf214, Rhoc, Hand1, Krt31, Cdkn2a, Ankef1, D830039M14Rik, Dpf1, Mapre1, Thap4, H2ac11, Trim2, Arl8a, Spata19, Nfe2l1, Sav1, Fdps, Phf21a, Usp13,
Sack1c, Nbas, Glrx3, Esyt1, Lrrd1, Stac2, Cyp39a1, Fam193a, Ngf, Plch1, Inafm2, Cops7a, Adam3, Kcnip1, Rad51ap1, Sel1l3, Ubap2, Tesk2, Gm10271, Ptcd2, Pmpcb, Pot1a, Map3k3, Lmo4, Cmtm2a,
Rragb, Bub3, Fkbp11, Asb7, Itgb3bp, Col9a2, Vps4b, Plgrkt, Cst3, Phpt1, Msh5, Atg9a, Fbxl7, Cript, Zbtb22, Tmem275, Phf13, Ctso, Flrt2, Zfyve26, Ubxn2b, Pam, Hoxb4, Exoc3, Polr1d,
Elob, Kcng1, Rmdn3, Ankrd9, Emc10, Med12l, Ccdc186, Vipas39, Gm11116, Klk1b1, Cxcl2, Il15ra, Mycbp2, Tex13c2, Rlbp1, Abcf3, Atg16l2, Baz1a, Dpyd, Cacna1e, Foxn3, Prok1, Acot10, Rgsl1, Efr3a,
Atr, Mettl28, Ncald, Ptprk, Frmd3, Meig1, Syt12, Nfs1, Rnf152, Arid3b, Capzb, Tgfb1i1, Zc2hc1a, Ryk, Hspa4, Saysd1, Flna, Ak1, Tstd3, Nup50l, Pcgf1, Ly6g6c, Gm13539, Otop2, Echdc2,
Rasgrp2, Ankrd46, Strbp, Grik1, Oip5, H2-Eb2, Adarb1, Cd48, Kctd9, Utp25, Gemin4, Tmc7, Cd2, Nt5dc1, Nxph3, Sorl1, Ovol1, Rcc1, Glrx2, Ehf, Appl2, Ppox, Psma5, Cldn7, She,
Slc20a2, Nr1h3, Cyp2t4, Adgrg3, Slc25a25, D7Ertd443e, Acot8, Ttf1, Socs1, Fancl, Cdk9, Cd38, Trp53rka, Zfyve1, Trp73, Cbr1b, Gm5617, Nfrkb, Cdk12, Kctd17, Smc1b, C1d, Dusp1, Lman2l, Exoc3l2,
Kctd3, Galp, Fadd, Yod1, Cnot6l, Armc10, Klhl8, Tcaf2, Skap1, Ugdh, Gnpnat1, Washc4, Lrrc8d, Cdkl1, Utp15, Crxos, Ebf2, Ranbp6, Cbx6, Crebl2, Ptprb, Stt3b, Bloc1s6, Zscan21, Atg4d,
Igf2bp1, Irf8, Pdzd8, Hectd3, Ca9, Dda1, Epo, Fam76a, Wnt1, Galnt13, Itpka, Osbpl8, Qrich1, Golga2, Neu1, S100a14, Mb, Meis1, Pdk4, Cox16, Nebl, Dr1, Mrps14, Uqcc3, Tada1,
Zfp865, Prpf18, Slc25a19, Fchsd2, Rad9a, Pls3, Cyb5rl, Smpd2, Gdpd4, Tacstd2, Prpsap2, Hexd, P2rx6, Acp7, Vwa3b, Cacna1g, Efemp1, Spdye4b, Lrrc63, Tdrkh, Cdh1, Oca2, Serpinb10, Eva1c, Stau2,
Hip1, Uqcr11, Spint2, Glo1, Gpx4, Ccdc14, Pdcd11, Rdh13, H2ac13, Acy1, Gpc5, Sft2d2, Hsph1, Hadh, Abi1, Cdh5, Proser2, Mau2, Polr2f, Hip1r, Bace1, Zbtb14, Cep95, Map3k12, Qsox2,
Pcdh10, Klhdc2, Tmed3, Aox2, Adam2, Or6d12, Nrg3, Il6st, Gdi2, Bcl11b, Igsf11, Ep400, Peds1, Tmem95, Pcdhb1, Dusp14, Srd5a3, Gstp3, Tmem196, Marchf8, 1700012B07Rik, Or13j1, Gm37388, Ggn, Fam167b,
Sp100, Papss1, Wfikkn2, Exoc3l4, Zfp524, Ifitm7, Bnc2, Unc50, Pias1, Pex5l, Atrx, Engase, Rnf157, Slc5a5, Unc13a, Zfp692, Tjp1, H2-Q4, Homer2, Mrpl16, N4bp2l2, Bscl2, Mrpl13, Gpr132, Ctdnep1,
Cdk18, Lix1l, Snapc3, U2surp, Ddx10, Gm10153, Abcc6, Hhipl1, Sin3a, Cdk5rap2, Gm17455, Stk11, Naa16, Dip2b, Npc1, Aarsd1, Tubb3, Aaas, Spmip8, Btaf1, Plat, Arxes2, Akap13, Slc1a2, Cnksr2,
Slc6a20b, Sos2, Cdh7, Tmem147, Cyth2, Als2, Cmtr2, Rgs11, Proc, Socs2, Erlin1, Misp3, Ldhal6b, Ndst3, Gpd1l, Tarbp2, Atg16l1, Slc18a3, Sall4, Slc7a1, Eipr1, Vmn1r4, Pou2af1, Net1, Bltp3a,
Sim1, Nploc4, Ap3m2, Ecm1, Nadk2, Tmem255a, Bend7, Stxbp3, Fer, Usp1, Fndc10, Ccdc24, Dqx1, Gprin3, Rxfp4, Ap1m1, Tcf7l2, Sptan1, Hbq1b, H1f2, Camsap3, Gm9955, Proz, Megf11, Smarca4

Transcription factor: Tp63
